# machinery

Organism: Homo sapiens
Source: Harmonizome dataset GeneRIF Biological Term Annotations
Set type: biological term
Association: gene-biological term associations from literature-supported statements describing functions of genes
Measurement: association by literature curation

Genes (444):
ABCB11, ACKR2, ACTR5, ADA, AFG3L2, AGTR1, AICDA, ALYREF, AMBP, AMBRA1, ANO5, ANXA1, AP1G2, AP1S1, APAF1, APBB1IP, APOB, APOE, APP, APTX, AQP2, ARHGDIB, ARID3A, ATF4, ATG14,
ATM, ATR, AUP1, AURKB, AVPR2, BABAM2, BACE1, BACH1, BAD, BAK1, BAX, BCL2, BCL2L11, BECN1, BIRC2, BIRC5, BMF, BMP2, BRCA1, BUB1, BUB1B, C6orf89, CA9, CASP8AP2, CBX4,
CCAR2, CCS, CD244, CD3G, CD40, CD44, CD63, CD83, CDC25A, CDC45, CDK1, CDK11B, CDK2, CDK7, CDK9, CDKN1A, CDKN2A, CDKN2B, CEP164, CEP63, CFTR, CHEK1, CHEK2, CHGA, CHMP1A,
CLDN16, CLOCK, CLSPN, CLTC, COL1A1, COL2A1, CP, CSNK2A1, CSNK2B, CST7, CTNNB1, CTNND1, CTSD, CTTN, CUL4A, CXCL8, CXXC1, CYP27B1, DAB2, DCAF1, DCX, DDB1, DDR1, DDX20, DEFB103B,
DGKZ, DICER1, DNAJC10, DNM1, DNM1L, DNMT1, DNPEP, DPP4, DPYD, DROSHA, DST, DYNLT1, EDC3, EDEM1, EGFR, EGLN1, EGR1, EIF2A, EIF3E, EIF3G, EIF4EBP1, ELAVL1, ENKUR, ENTPD1, EP300,
EP400, EPOR, ERBB2, ERCC1, ERCC6, ERG, ESR1, ESR2, ESRRB, EVI5, EXOC6, EXOSC5, EZR, F3, F7, FBXW5, FCGR2A, FDX2, FIS1, FKBP4, FLNA, FOXO1, FXN, GABRG2, GALNS,
GATA1, GCC1, GGA3, GNPTAB, GRB10, GTF2A1, GUCY2D, H2AX, H2AZ1, HDAC1, HERPUD1, HGS, HIF1A, HIP1R, HLA-A, HMGA1, HMGB1, HMMR, HNRNPU, HSP90AA1, HSP90AB1, HSPA1A, HSPA4, HSPA5, HSPH1,
HTT, HUS1, IFNG, IGF2, IL15, IL2RB, IL6ST, IRAK2, IRF3, ISG15, ITGA2B, JAK2, JPH1, JPH2, KCNH2, KDM1A, KHSRP, KIN, KITLG, KMT2A, KMT2E, KPNA2, KPNB1, KRTCAP2, LAT,
LCK, LCP2, LDLR, LDLRAP1, LEP, LGALS1, LIG1, LIG4, LMAN1, LMNA, LPP, MAD2L1BP, MAL, MAP1LC3A, MAPK1, MAPK14, MAPK3, MAPKAPK2, MBD2, MCFD2, MCL1, MCM7, MDM2, MEN1, MICU1,
MIR30A, MMP14, MMS19, MTOR, MTRF1, MUC5AC, MYCN, MYO5B, MYOF, NANOG, NBN, NCK1, NCOA3, NDFIP2, NEDD4, NEXN, NINL, NME2, NOP53, NPHS1, NR3C1, NRXN1, NSF, NSUN2, NT5E,
NUCLEOLIN, NUDT16, NUS1, OPA1, ORC1, OS9, OSBPL3, PAK2, PALB2, PARD6A, PARK7, PARP1, PAXX, PCDH10, PDCD6IP, PDX1, PGR, PGRMC1, PHB1, PI4K2A, PIAS4, PIK3C2A, PIK3R1, PIK3R2, PINK1,
PIP5K1C, PLA2G4A, PLCB1, PLD2, PLEKHA3, PLEKHA8, PLK1, PML, PNN, PNPLA2, PNPO, PNRC2, POLB, POLH, POLI, POLK, POLL, POU2F1, POU5F1, PPP1CC, PPP1R12A, PPP1R14A, PPP1R15B, PPP1R8, PRDM1,
PREP, PRF1, PRKCB, PRKCD, PRKDC, PRKN, PSIP1, PSMB1, PTGES3, PTP4A3, PTPN1, PTPN21, PTPRC, PUM2, PYM1, QDPR, QPCT, RAB11A, RAB27A, RAB32, RAB38, RAB3A, RAB5A, RAB7A, RAB8A,
RAC1, RAD1, RAD51, RAD9A, RAMAC, RAN, RANBP9, RASGRF2, RASL10B, RB1, RBCK1, RECQL, RECQL5, RHO, RPS19, RPS3, RUVBL1, SAFB, SALL4, SCAMP5, SCYL1, SEC23B, SEL1L, SERPINB2, SERPINF1,
SET, SETD1A, SFPQ, SGK1, SH2D1A, SH3KBP1, SHC1, SHH, SIRPA, SIRT7, SLC2A4, SLC2A8, SLC6A3, SMARCA2, SMARCAL1, SMC2, SNAP29, SNCA, SND1, SOX7, SP1, SP110, SP3, SPI1, SQSTM1,
SRSF10, SSRP1, STAM2, STARD4, STAT1, STAT6, STIL, STRA6, STX16, STX1B, STX8, STXBP2, SUMO1, SUPT16H, SYNPO, SYVN1, TAP1, TAPBP, TBP, TCN2, TFAM, TGFB1, TIA1, TIMM23, TIMP3,
TLR3, TNFRSF10A, TNFRSF10B, TOMM22, TOMM40, TOMM70, TP53, TP53I3, TP73, TRAK1, TRPV1, TSG101, TXNDC16, TYR, TYRP1, UBD, UBE2G2, UBTF, UHRF2, UNC13D, UPF1, USF1, USP17L2, UVRAG, VAC14,
VAMP7, VAV1, VCP, VPS28, VPS4A, VPS4B, VSX2, WASF2, WDR82, WTAP, XAF1, XPO5, XPOT, XRCC4, YWHAG, ZBTB7B, ZC3HAV1, ZFP36, ZNF451
